Organism: Xenopus laevis
Source: Alliance of Genome Resources disease annotations
Evidence codes: IEA electronic annotation

Associated genes (1):
- idua.L (alpha-L-iduronidase L homeolog): implicated via orthology, IEA based on IDUA (Hsa)

Disease: mucopolysaccharidosis Ih/s
A mucopolysaccharidosis I characterized by an intermediate severity of symptoms including short stature, corneal clouding, joint stiffening, umbilical hernia, dysostosis multiplex, hepatosplenomegaly, and little to no intellectual dysfunction that has material basis in homozygous or compound heterozygous mutation in the IDUA gene on chromosome 4p16.3.
Identifier: DOID:0111389
Synonyms: MPS1H/S; MPS1-HS; MPSIH/S; mucopolysaccharidosis, MPS-I-H/S; Mucopolysaccharidosis type 1H/S; Mucopolysaccharidosis Type Ih S
Parent terms: is a autosomal recessive disease; is a mucopolysaccharidosis I
